L-serine biosynthesis
Homo sapiens, Biocyc, Enrichment Map gene sets

Identifier: SERSYN-PWY

Genes (4):
- PHGDH (phosphoglycerate dehydrogenase)
- PSAT1 (phosphoserine aminotransferase 1)
- PSPH (phosphoserine phosphatase)
- VPS29 (VPS29 retromer complex component)
